Organism: Danio rerio
Source: Gene Ontology annotations
Aspect: biological process
Evidence codes: IBA biological aspect of ancestor

Genes annotated directly (3):
- ptprn2 (protein tyrosine phosphatase receptor type N2): involved in, IBA
- ptprnb (protein tyrosine phosphatase receptor type Nb): involved in, IBA
- ptprna (protein tyrosine phosphatase receptor type Na): involved in, IBA

Further genes annotated to more specific terms (70):
- aacs (acetoacetyl-CoA synthetase)
- adra2a (adrenoceptor alpha 2A)
- adra2c (adrenoceptor alpha 2C)
- baiap3 (BAI1 associated protein 3)
- cacna1fa (calcium voltage-gated channel subunit alpha1 Fa)
- cbarpb (CACN subunit beta associated regulatory protein b)
- cckar (cholecystokinin A receptor)
- cckbrb (cholecystokinin B receptor b)
- chga (chromogranin A)
- cplane2 (ciliogenesis and planar polarity effector 2)
- creb3l2 (cAMP responsive element binding protein 3 like 2)
- drd2l (dopamine receptor D2 like)
- drd3 (dopamine receptor D3)
- dtnbp1a (dystrobrevin binding protein 1a)
- fshb (follicle stimulating hormone subunit beta)
- gcga (glucagon a)
- gcgb (glucagon b)
- gck (glucokinase (hexokinase 4))
- htr1aa (5-hydroxytryptamine receptor 1A a)
- ier3ip1 (immediate early response 3 interacting protein 1)
- il1rapl1a (interleukin 1 receptor accessory protein like 1a)
- il1rapl1b (interleukin 1 receptor accessory protein like 1b)
- lhb (luteinizing hormone subunit beta)
- mctp1a (multiple C2 domains, transmembrane 1a)
- mctp2a (multiple C2 domains, transmembrane 2a)
- mcu (mitochondrial calcium uniporter)
- mtnr1ba (melatonin receptor type 1Ba)
- mtnr1bb (melatonin receptor 1Bb)
- nmba (neuromedin Ba)
- pofut3 (protein O-fucosyltransferase 3)
- pofut4 (protein O-fucosyltransferase 4)
- ptger3 (prostaglandin E receptor 3 (subtype EP3))
- rab33bb (RAB33B, member RAS oncogene family b)
- rab3b (RAB3B, member RAS oncogene family)
- rab3da (RAB3D, member RAS oncogene family, a)
- rab3db (RAB3D, member RAS oncogene family, b)
- rap1ab (RAP1A, member of RAS oncogene family b)
- rap1b (RAP1B, member of RAS oncogene family)
- rapgef4a (Rap guanine nucleotide exchange factor 4a)
- rfx3 (regulatory factor X, 3 (influences HLA class II expression))
- rfx6 (regulatory factor X, 6)
- rhbdf1a (rhomboid 5 homolog 1a (Drosophila))
- rhbdf1b (rhomboid 5 homolog 1b (Drosophila))
- rims3 (regulating synaptic membrane exocytosis 3)
- scamp5a (secretory carrier membrane protein 5a)
- septin5b (septin 5b)
- si:ch211-132f19.7 (si:ch211-132f19.7)
- si:dkey-206f10.1 (si:dkey-206f10.1)
- si:dkey-211g8.9 (si:dkey-211g8.9)
- slc38a2 (solute carrier family 38 member 2)
- spx (spexin hormone)
- stxbp1a (syntaxin binding protein 1a)
- sv2bb (synaptic vesicle glycoprotein 2Bb)
- syt10 (synaptotagmin X)
- syt11a (synaptotagmin XIa)
- syt11b (synaptotagmin XIb)
- syt13 (synaptotagmin XIII)
- syt17 (synaptotagmin XVII)
- syt1a (synaptotagmin Ia)
- syt2a (synaptotagmin IIa)
- syt2b (synaptotagmin IIb)
- syt3 (synaptotagmin III)
- syt5b (synaptotagmin Vb)
- syt6a (synaptotagmin VIa)
- syt7a (synaptotagmin VIIa)
- syt7b (synaptotagmin VIIb)
- syt9a (synaptotagmin IXa)
- tmem181 (transmembrane protein 181)
- uqcc2 (ubiquinol-cytochrome c reductase complex assembly factor 2)
- zgc:63587 (zgc:63587)

GO term: regulation of secretion
Any process that modulates the frequency, rate or extent of the controlled release of a substance from a cell or a tissue.
Identifier: GO:0051046
Parent terms: is a regulation of transport
Regulates: regulates secretion
Child terms with annotated genes: regulation of peptide secretion (16); regulation of excretion (1); positive regulation of secretion (19); negative regulation of secretion (14); regulation of gastric acid secretion (1); regulation of secretion by cell (68)
